# amphotericin b

Organism: Homo sapiens
Source: DSigDB
Evidence: approved drug, PubChem bioassay activity

Targets (8):
- CYP1A2 (cytochrome P450 family 1 subfamily A member 2)
- CYP2C9 (cytochrome P450 family 2 subfamily C member 9)
- CYP2D6 (cytochrome P450 family 2 subfamily D member 6 (gene/pseudogene))
- CYP3A4 (cytochrome P450 family 3 subfamily A member 4)
- NFE2L2 (NFE2 like bZIP transcription factor 2): Ratio Potency (uM) 61.1306 uM
- NR1H4 (nuclear receptor subfamily 1 group H member 4): Ratio Potency (uM) 54.9544 uM
- NR3C1 (nuclear receptor subfamily 3 group C member 1): Potency 48.9782 uM
- TNF (tumor necrosis factor): Potency 42.1632 uM
